Gene list: Mycobacterium Kansasii
Species: Homo sapiens
Database: Enrichr library Rare Diseases GeneRIF ARCHS4 Predictions
Set type: genes associated with a disease
Resource: https://www.ncbi.nlm.nih.gov/gene/about-generif

Genes (200):
TCIRG1, GRN, CXCL16, CD300E, CTSA, SLC11A1, NCOA4, PSTPIP1, TREM1, NCF4, RHOG, RPS6KA1, SIGLEC5, LILRB1, TLR2, LRRC25, WDFY4, FCN1, IFI30, MYO1F, ARHGAP30, OGFRL1, IFNGR2, LILRA1, LIPN,
CD300LB, SUSD6, IL17RA, STXBP2, AQP9, TMEM140, SLAMF8, TNFRSF1B, HRH2, AOAH, NCF2, CMTM6, GPR84, LAPTM5, HCLS1, LCP1, ITGB2, IRAK3, PPM1M, NOD2, CLEC4E, ITGAX, SIRPB1, CTSZ, SMAP2,
NPL, SIRPA, ADGRE2, PLBD1, SLC15A3, ELF4, SLC43A2, AIF1, TLR1, CD163, LITAF, CYBB, CLEC12A, DOK3, EMILIN2, ARRB2, TNFSF13, PLCB2, EVI2B, TYROBP, NINJ1, TMBIM1, CD86, LILRB4, ACSL1,
C19orf38, RNF149, PRKCD, CD14, FOSL2, SIRPB2, TNFAIP2, HK3, SIGLEC14, SIGLEC9, LILRA6, NFAM1, MYO9B, FCGR1A, SPI1, SYK, PSAP, IL1R2, CCR5, FMNL1, CFP, PSTPIP2, MOB3C, TMEM127, SQOR,
CSF1R, PTPRE, CD84, P2RY13, CD4, MS4A7, TYMP, PTAFR, TBXAS1, MCL1, MGAT1, BACH1, CCR1, EFHD2, PLEK, WIPF1, PIK3R5, C3AR1, MPEG1, FCGRT, IL6R, DAPP1, NCF1B, PLEKHO2, VASP,
KCNQ1, STX11, ITGAM, CLEC7A, LGALS9, TLN1, ADGRE1, OSCAR, TREML3P, FGR, FCGR2C, GPSM3, GGTA1P, FPR2, STK40, SAMHD1, CD53, DOCK2, CEBPB, LILRA2, CSF2RB, IL10RA, HCK, MAN2B1, APOBR,
WAS, FCGR3A, GLIPR2, GNAI2, RAB31, ADGRE5, HLA-E, TLR8, CTSS, NCKAP1L, LILRB3, GMIP, ALOX5, LIPA, AP5B1, PPP1R18, RELT, FGL2, NAMPT, PILRA, IGSF6, FPR1, VSIR, FCER1G, FERMT3,
TLR4, C5AR1, ADAM8, MXD1, BCL6, CHST11, THEMIS2, PLAUR, TPP1, ADCY7, LILRB2, KCNE3, CD68, CYTH4, PTPRJ, NLRC4, NADK, PLEKHO1, ARAP1, ADA2, PIK3AP1, CHST15, SLC7A7, LYN, VNN2
